Set: PMC8494226-supp Gr.271205.120 Supplementary Table S2.xlsx-DEGs Of Pa03c data-Up APEX1 Kd Vs Control
Species: Homo sapiens
Database: Enrichr library Rummagene signatures
Study: PMC8494226
Set type: gene sets mined from supplementary tables of open-access papers
Resource: https://rummagene.com/

Labelled up (117):
- PSMB3 (proteasome 20S subunit beta 3)
- RAMACL (RNA guanine-7 methyltransferase activating subunit like)
- ADSS2 (adenylosuccinate synthase 2)
- RPS15A (ribosomal protein S15a)
- MRPL33 (mitochondrial ribosomal protein L33)
- MAN2A1 (mannosidase alpha class 2A member 1)
- MTPAP (mitochondrial poly(A) polymerase)
- PKP4 (plakophilin 4)
- NUDT5 (nudix hydrolase 5)
- FLVCR1 (FLVCR choline and heme transporter 1)
- TAF1D (TATA-box binding protein associated factor, RNA polymerase I subunit D)
- CDC42SE2 (CDC42 small effector 2)
- COA7 (cytochrome c oxidase assembly factor 7)
- FKBP9 (FKBP prolyl isomerase 9)
- KIAA1549 (KIAA1549)
- HACD3 (3-hydroxyacyl-CoA dehydratase 3)
- RBM5 (RNA binding motif protein 5)
- ZMAT2 (zinc finger matrin-type 2)
- DIP2B (DIP2 acetate--CoA ligase B (putative))
- RAMAC (RNA guanine-7 methyltransferase activating subunit)
- RSRC1 (arginine and serine rich coiled-coil 1)
- CENPN (centromere protein N)
- TIMM9 (translocase of inner mitochondrial membrane 9)
- TMEM138 (transmembrane protein 138)
- TLN1 (talin 1)
- TMED10 (transmembrane p24 trafficking protein 10)
- JADE1 (jade family PHD finger 1)
- TAF9 (TATA-box binding protein associated factor 9)
- PALS2 (protein associated with LIN7 2, MAGUK p55 family member)
- ALDH18A1 (aldehyde dehydrogenase 18 family member A1)
- TMEM243 (transmembrane protein 243)
- ZNF561 (zinc finger protein 561)
- ELMOD2 (ELMO domain containing 2)
- ZNF266 (zinc finger protein 266)
- SAR1A (secretion associated Ras related GTPase 1A)
- LMBR1 (limb development membrane protein 1)
- LCLAT1 (lysocardiolipin acyltransferase 1)
- PCSK7 (proprotein convertase subtilisin/kexin type 7)
- PRDX3 (peroxiredoxin 3)
- TTC4 (tetratricopeptide repeat domain 4)
- TMEM126A (transmembrane protein 126A)
- NUTF2 (nuclear transport factor 2)
- TXNDC12 (thioredoxin domain containing 12)
- KICS2 (KICSTOR subunit 2)
- C1GALT1C1 (C1GALT1 specific chaperone 1)
- NUP50 (nucleoporin 50)
- BRWD1 (bromodomain and WD repeat domain containing 1)
- EIF1AD (eukaryotic translation initiation factor 1A domain containing)
- ZMPSTE24 (zinc metallopeptidase STE24)
- DCLRE1C (DNA cross-link repair 1C)
- CREG1 (cellular repressor of E1A stimulated genes 1)
- HSP90B2P (heat shock protein 90 beta family member 2, pseudogene)
- H2BC5 (H2B clustered histone 5)
- SLC39A11 (solute carrier family 39 member 11)
- UQCRH (ubiquinol-cytochrome c reductase hinge protein)
- USP36 (ubiquitin specific peptidase 36)
- NRBF2 (nuclear receptor binding factor 2)
- TXLNA (taxilin alpha)
- ZC3H7A (zinc finger CCCH-type containing 7A)
- TIMP2 (TIMP metallopeptidase inhibitor 2)
- LRRC37A (leucine rich repeat containing 37A)
- WDR27 (WD repeat domain 27)
- STRIP1 (striatin interacting protein 1)
- CDC42 (cell division cycle 42)
- CNEP1R1 (CTD nuclear envelope phosphatase 1 regulatory subunit 1)
- CUX1 (cut like homeobox 1)
- PPP1CB (protein phosphatase 1 catalytic subunit beta)
- DNMBP (dynamin binding protein)
- UBP1 (upstream binding protein 1)
- UBE4A (ubiquitination factor E4A)
- LRRC37A2 (leucine rich repeat containing 37 member A2)
- ETNK1 (ethanolamine kinase 1)
- ATF7 (activating transcription factor 7)
- SPCS1 (signal peptidase complex subunit 1)
- USP42 (ubiquitin specific peptidase 42)
- DEF8 (differentially expressed in FDCP 8 homolog)
- DTD2 (D-aminoacyl-tRNA deacylase 2)
- PPT1 (palmitoyl-protein thioesterase 1)
- CAPZA1 (capping actin protein of muscle Z-line subunit alpha 1)
- ZNF451 (zinc finger protein 451)
- CALR (calreticulin)
- DTWD1 (DTW motif tRNA-uridine aminocarboxypropyltransferase 1)
- MESD (mesoderm development LRP chaperone)
- ADAM10 (ADAM metallopeptidase domain 10)
- DGKE (diacylglycerol kinase epsilon)
- SETD1A (SET domain containing 1A, histone lysine methyltransferase)
- CASP2 (caspase 2)
- CDK7 (cyclin dependent kinase 7)
- AGO1 (argonaute RISC component 1)
- UQCRHL (ubiquinol-cytochrome c reductase hinge protein like)
- CTBP1 (C-terminal binding protein 1)
- TMED4 (transmembrane p24 trafficking protein 4)
- SCLT1 (sodium channel and clathrin linker 1)
- AFMID (arylformamidase)
- TMEM60 (transmembrane protein 60)
- TRIM59 (tripartite motif containing 59)
- PSMD11 (proteasome 26S subunit, non-ATPase 11)
- ZSCAN22 (zinc finger and SCAN domain containing 22)
- TEX2 (testis expressed 2)
- NUP205 (nucleoporin 205)
- ELOVL5 (ELOVL fatty acid elongase 5)
- FNIP1 (folliculin interacting protein 1)
- DPP8 (dipeptidyl peptidase 8)
- KIF14 (kinesin family member 14)
- HSP90B1 (heat shock protein 90 beta family member 1)
- LRRC37B (leucine rich repeat containing 37B)
- WASF3 (WASP family member 3)
- PLEKHA1 (pleckstrin homology domain containing A1)
- EAF1 (ELL associated factor 1)
- UBE2G1 (ubiquitin conjugating enzyme E2 G1)
- ZNF562 (zinc finger protein 562)
- TMTC3 (transmembrane O-mannosyltransferase targeting cadherins 3)
- MLLT10 (MLLT10 histone lysine methyltransferase DOT1L cofactor)
- LRRC37A3 (leucine rich repeat containing 37 member A3)
- GTF2A1 (general transcription factor IIA subunit 1)
- CAP2 (cyclase associated actin cytoskeleton regulatory protein 2)
- PTPN9 (protein tyrosine phosphatase non-receptor type 9)
